NAD+-protein-arginine ADP-ribosyltransferase activity
Xenopus laevis, Gene Ontology annotations

Catalysis of the reaction: L-arginyl-[protein] + NAD+ = H+ + (ADP-D-ribosyl)-L-arginyl-[protein] + nicotinamide.

Identifier: GO:0106274
Synonyms: NAD(+):L-arginine ADP-D-ribosyltransferase activity; NAD(P)(+)--arginine ADP-ribosyltransferase activity; NAD(P)+:L-arginine ADP-D-ribosyltransferase activity; peptidyl-arginine ADP-ribosylation activity; protein-arginine ADP-ribosyltransferase activity
Parent terms: is a NAD+-protein mono-ADP-ribosyltransferase activity
Aspect: molecular function
Evidence codes: IEA electronic annotation

Genes annotated directly: enables, IEA (5):
art5.L, art1.L, art5.S, art1.S, XB5799088.L
